CTCF_Caco-2_hg19_1 (part 2 of 4)
Homo sapiens, Harmonizome dataset ENCODE Transcription Factor Binding Site Profiles

Set type: transcription factor binding site profile
Association: gene-transcription factor binding site profile associations by binding of transcription factor near transcription start site of gene in cell line
Measurement: transcription factor DNA-binding by ChIP-seq

Genes, continued:
ERICH6, ERLEC1, ERLIN2, ERMARD, ERMN, ERMP1, ERN1, ERO1A, ERO1B, ERP27, ERP29, ESAM, ESCO1, ESF1, ESM1, ESPL1, ESPN, ESRP1, ESRP2, ESRRA, ESS2, ESYT1, ESYT2, ETFB, ETFDH,
ETFRF1, ETHE1, ETNK1, ETNPPL, ETS2, ETV1, ETV2, ETV4, ETV7, EVA1C, EVI5L, EWSR1, EXD1, EXD3, EXO1, EXOC2, EXOC3L4, EXOC5, EXOC6B, EXOC8, EXOG, EXOSC1, EXOSC3, EXOSC6, EXOSC8,
EXT2, EXTL3, EYA1, EZH1, EZR, F10, F11R, F2R, F2RL1, F3, F5, F7, FA2H, FAABTP, FAAH2, FAAP100, FABP1, FABP3, FABP5, FABP6, FADD, FADS1, FADS2, FADS3, FADS6,
FAF1, FAF2, FAHD2A, FAHD2B, FAIM, FAIM2, FAM110A, FAM111A, FAM111B, FAM114A2, FAM117A, FAM117B, FAM124A, FAM131C, FAM133B, FAM13B, FAM13C, FAM149A, FAM149B1, FAM151B, FAM156A, FAM161A, FAM161B, FAM162A, FAM167A,
FAM167B, FAM168A, FAM168B, FAM169A, FAM171A1, FAM171A2, FAM171B, FAM174B, FAM177A1, FAM177B, FAM181B, FAM184A, FAM193B, FAM194C, FAM199X, FAM201A, FAM204A, FAM20A, FAM215A, FAM216A, FAM217B, FAM220A, FAM221A, FAM222A, FAM222B,
FAM225A, FAM225B, FAM227B, FAM229B, FAM234A, FAM234B, FAM241A, FAM241B, FAM32A, FAM3C, FAM43A, FAM47E-STBD1, FAM53B, FAM53C, FAM66B, FAM66C, FAM76A, FAM76B, FAM78B, FAM86C1P, FAM89B, FAM8A1, FANCA, FANCC, FANCD2,
FANCF, FANCG, FANCI, FANCL, FANCM, FANK1, FAR1, FARP1, FARS2, FARSB, FASN, FASTKD4, FASTKD5, FAT1, FAT4, FAXC, FBF1, FBH1, FBL, FBLN1, FBN3, FBRSL1, FBXL13, FBXL14, FBXL15,
FBXL18, FBXL19-AS1, FBXL3, FBXL6, FBXL8, FBXL9P, FBXO11, FBXO16, FBXO17, FBXO2, FBXO24, FBXO28, FBXO3, FBXO30, FBXO31, FBXO32, FBXO33, FBXO34, FBXO38, FBXO4, FBXO41, FBXO42, FBXO43, FBXO44, FBXO46,
FBXO47, FBXO48, FBXO6, FBXO7, FBXW11, FBXW5, FCHO2, FCHSD1, FCHSD2, FCN3, FCRL2, FCSK, FDPS, FDX1, FDX2, FDXACB1, FEM1A, FEM1B, FEN1, FER, FERMT1, FERMT2, FERMT3, FERRY3, FES,
FEZ2, FFAR1, FGD6, FGF1, FGF13, FGF17, FGF18, FGF19, FGF2, FGF7, FGF8, FGF9, FGFBP2, FGFBP3, FGFR1, FGFR1OP2, FGFR2, FGFR4, FGFRL1, FHIP1A, FHIP1B, FHIP2A, FHIT, FHOD1, FHOD3,
FIBCD1, FIBP, FICD, FIG4, FIGLA, FIMP1, FIP1L1, FIS1, FITM2, FJX1, FKBP10, FKBP11, FKBP1A, FKBP1A-SDCBP2, FKBP3, FKBP4, FKBP7, FKBP8, FKBPL, FKSG29, FLII, FLJ13224, FLJ21408, FLJ30679, FLJ33534,
FLJ36777, FLJ42102, FLJ42351, FLJ42393, FLJ44511, FLJ45513, FLNA, FLNB, FLNC, FLOT2, FLRT2, FLRT3, FLT3LG, FLVCR1, FLVCR1-DT, FLVCR2, FLYWCH2, FMC1, FMNL2, FMNL3, FMO4, FMO5, FMO6P, FMOD, FNBP1,
FNBP1L, FNBP4, FNDC3A, FNDC3B, FNDC4, FNDC5, FNDC8, FNIP1, FNTA, FNTB, FOLR1, FOSB, FOXA1, FOXA2, FOXA3, FOXB1, FOXC1, FOXD1, FOXD2, FOXF1, FOXJ2, FOXJ3, FOXK1, FOXL2, FOXL2NB,
FOXM1, FOXN2, FOXN4, FOXO1, FOXO3, FOXQ1, FOXS1, FPGS, FRA10AC1, FRAS1, FRAT1, FRAT2, FREM2, FRG1, FRG1BP, FRK, FRMD3, FRMD4A, FRMD4B, FRMD5, FRMD6-AS1, FRS2, FRS3, FRY, FSAF1,
FSBP, FSD1L, FST, FSTL3, FSTL4, FTCDNL1, FTH1, FTL, FTO, FTSJ1, FTSJ3, FTX, FUBP1, FUCA1, FUCA2, FUNDC1, FUOM, FUT2BP, FUT4, FUT8, FXN, FXR1, FXR2, FXYD3, FXYD5,
FXYD6, FXYD6-FXYD2, FXYD7, FYB2, FYN, FYTTD1, FZD1, FZD3, FZD4, FZD5, FZD7, FZD8, G0S2, G3BP1, G6PC3, GAA, GAB1, GAB2, GABARAP, GABARAPL1, GABPB2, GABRA5, GABRB1, GAD1, GADD45A,
GADD45B, GADD45G, GADL1, GAK, GAL3ST3, GALC, GALE, GALK1, GALM, GALNS, GALNT10, GALNT11, GALNT12, GALNT14, GALNT16, GALNT18, GALNT2, GALNT3, GALNT4, GALNT6, GALR2, GALR3, GALT, GAMT, GAPDH,
GAPVD1, GAREM1, GAREM2, GARIN1A, GARRE1, GAS1, GAS2, GAS2L1, GAS5, GAS6, GASK1B, GATA3, GATA6, GATAD1, GATAD2A, GATAD2B, GATB, GATD1, GATD3, GBA1, GBA1LP, GBE1, GBX1, GBX2, GCA,
GCFC2, GCG, GCH1, GCHFR, GCLC, GCLM, GCOM1, GDAP1, GDAP1L1, GDE1, GDF1, GDF10, GDF11, GDF15, GDF5, GDF7, GDF9, GDI2, GDNF, GDPD1, GDPD2, GDPD3, GDPD5, GDPGP1, GEM,
GEMIN4, GEMIN6, GEMIN7, GET4, GFER, GFI1, GFI1B, GFM1, GFM2, GFOD1, GFOD2, GFPT2, GFRA3, GGA1, GGA3, GGACT, GGCT, GGCX, GGH, GGNBP1, GGNBP2, GGPS1, GGT1, GGT3P, GGT7,
GGT8P, GGTA1P, GGTLC2, GH1, GH2, GHITM, GHR, GHRH, GHRLOS, GID4, GIMAP5, GIMAP8, GINM1, GINS2, GINS4, GIPC1, GIPC2, GIPC3, GIPR, GIT2, GJB2, GJB3, GJB6, GJC1, GJC3,
GJD3, GK5, GLB1L2, GLB1L3, GLCCI1, GLCE, GLE1, GLI1, GLI3, GLIPR1L1, GLIPR1L2, GLIPR2, GLIS2, GLMN, GLMP, GLOD4, GLOD5, GLRA2, GLRX, GLRX2, GLRX3, GLS2, GLTP, GLTPD2, GLUD1,
GLUL, GLYR1, GM2A, GMCL1, GMEB2, GMFB, GMIP, GMNN, GMPPA, GMPR, GMPS, GNA13, GNA14, GNAI1, GNAI3, GNAL, GNAS, GNAS-AS1, GNAT1, GNB1L, GNG10, GNPAT, GNPDA1, GNPDA2, GNPNAT1,
GNPTAB, GOLGA5, GOLGA7B, GOLGA8B, GOLGB1, GOLIM4, GOLM1, GOLPH3, GOLPH3L, GOLT1A, GON7, GOPC, GORASP2, GOSR1, GOT1, GOT1L1, GOT2, GP1BB, GPALPP1, GPAT4, GPATCH2, GPATCH2L, GPATCH4, GPBP1, GPCPD1,
GPD2, GPER1, GPHA2, GPHN, GPKOW, GPN1, GPN3, GPR107, GPR108, GPR137, GPR137C, GPR142, GPR148, GPR149, GPR150, GPR153, GPR156, GPR157, GPR158, GPR160, GPR17, GPR173, GPR176, GPR3, GPR35,
GPR37, GPR37L1, GPR39, GPR63, GPR68, GPRASP2, GPRC5A, GPRC5B, GPRIN1, GPSM2, GPT2, GPX3, GPX4, GPX8, GRAMD1C, GRB10, GRB14, GRB2, GRB7, GREB1, GREB1L, GRHL1, GRIA4, GRIK4, GRIN2A,
GRIN2C, GRIN2D, GRIN3A, GRIN3B, GRK2, GRK4, GRK5, GRM2, GRM8, GRN, GRPR, GRSF1, GRTP1, GRWD1, GSAP, GSDMB, GSDMD, GSDME, GSE1, GSG1L, GSK3A, GSN, GSR, GSS, GSTA2,
GSTA4, GSTCD, GSTM4, GSTO1, GSTP1, GSTZ1, GTF2A1, GTF2E2, GTF2F1, GTF2F2, GTF2H1, GTF2I, GTF2IRD1, GTF3A, GTF3C2, GTF3C4, GTPBP10, GTPBP4, GTSE1, GTSE1-DT, GUCD1, GUCY2EP, GUK1, GULP1, GUSB,
GUSBP1, GUSBP2, GUSBP4, GUSBP5, GXYLT1, GXYLT2, GYG1, GYS1, GZF1, H1-10, H1-10-AS1, H1-2, H2AC13, H2AC20, H2AC21, H2AC25, H2AC4, H2AC6, H2AC8, H2AJ, H2AX, H2AZ1, H2AZ2, H2BC10, H2BC13,
H2BC21, H2BC26, H2BC4, H2BC8, H2BC9, H3-3A, H3-3B, H3C10, H3C12, H3C2, H3C7, H3C8, H3P6, H4C16, H4C2, H4C3, H4C4, H4C5, H6PD, HAAO, HACD1, HACD2, HACE1, HACL1, HACL2,
HADHA, HADHB, HAO2, HAP1, HAPLN1, HAPLN2, HAPSTR1, HAR1A, HARBI1, HARS1, HARS2, HAS2, HAS3, HASPIN, HAUS3, HAUS5, HAUS6, HAUS7, HAX1, HBEGF, HBP1, HBQ1, HCAR1, HCG11, HCG18,
HCG25, HCG4, HCN2, HCN3, HCRT, HCRTR1, HDAC10, HDAC11, HDAC3, HDAC4, HDAC5, HDAC7, HDAC9, HDDC3, HDGF, HDGFL3, HDHD5, HDHD5-AS1, HDLBP, HEATR3, HEATR5A, HEATR6, HEBP1, HEBP2, HECA,
HECTD1, HECTD2, HECTD3, HECW2, HEG1, HELQ, HELZ, HELZ2, HEMK1, HEPACAM, HEPACAM2, HERC3, HERC4, HERC5, HERC6, HERPUD1, HERPUD2, HES1, HES3, HES4, HES6, HEXA, HEXA-AS1, HEXB, HEXD,
HEXIM1, HEXIM2, HEY1, HEY2, HEYL, HFE, HGD, HGFAC, HGSNAT, HHAT, HHEX, HHIP, HIBADH, HIBCH, HIC1, HIF1A, HIF1AN, HIGD1A, HIGD1C, HIGD2B, HIKESHI, HINT1, HINT2, HINT3, HIP1R,
HIPK1, HIPK2, HIPK3, HIRA, HIVEP1, HJV, HLA-DRB6, HLA-H, HLA-L, HLCS, HLTF, HLX, HM13, HMBOX1, HMCN1, HMG20A, HMGA1, HMGA2, HMGB3P1, HMGCLL1, HMGCR, HMGN2, HMGN3, HMGN4, HMGXB3,
HMGXB4, HMMR, HMOX1, HMOX2, HMSD, HMX2, HNF1A, HNF1A-AS1, HNF1B, HNF4A, HNRNPA1, HNRNPA1L2, HNRNPA1P10, HNRNPA2B1, HNRNPA3, HNRNPD, HNRNPDL, HNRNPF, HNRNPH1, HNRNPH3, HNRNPKP3, HNRNPL, HNRNPLL, HNRNPU, HNRNPUL1,
HNRNPUL2, HNRNPUL2-BSCL2, HOMER1, HOMER3, HOMEZ, HOOK2, HOTAIRM1, HOXA1, HOXA10, HOXA10-HOXA9, HOXA4, HOXA5, HOXA9, HOXB2, HOXB4, HOXB5, HOXB7, HOXB8, HOXC10, HOXC12, HOXC13, HOXC4, HOXC5, HOXC6, HOXD10,
HOXD13, HPCA, HPCAL1, HPD, HPDL, HPF1, HPGD, HPN, HPS3, HPS5, HPS6, HPX, HR, HRAS, HRH3, HRK, HROB, HS1BP3, HS3ST1, HS3ST3B1, HSCB, HSD11B2, HSD17B10, HSD17B11, HSD17B12,
HSD17B14, HSD17B2, HSD17B6, HSD17B7P2, HSD3B7, HSDL1, HSDL2, HSF2, HSF2BP, HSF5, HSP90AA1, HSP90AB1, HSPA12A, HSPA13, HSPA14, HSPA2, HSPA4, HSPA4L, HSPA5, HSPA8, HSPA9, HSPB1, HSPBP1, HSPD1, HSPE1,
HSPE1-MOB4, HSPH1, HTR1A, HTR1E, HTR3B, HTR5A, HTR7, HTR7P1, HTRA2, HTRA4, HTT, HTT-AS, HUNK, HYAL2, HYAL3, HYCC1, HYCC2, HYI, HYOU1, HYPK, IAH1, IAPP, IARS1, IBA57, IBTK,
ICA1, ICA1L, ICAM1, ICAM5, ICE1, ICE2, ICOSLG, ID1, ID2, IDE, IDH1, IDH3A, IDH3G, IDI1, IDS, IDUA, IER2, IER3, IER5, IER5L, IFFO1, IFFO2, IFI27L2, IFI35, IFI6,
IFIH1, IFIT1, IFITM2, IFITM5, IFNAR1, IFNAR2, IFNB1, IFNG, IFNW1, IFRD2, IFT172, IFT22, IFT38, IFT46, IFT52, IFT70B, IFT74, IFT81, IFT88, IFTAP, IGBP1, IGF1, IGF1R, IGF2, IGF2-AS,
IGF2BP1, IGF2BP2, IGF2BP3, IGF2R, IGFBP3, IGFBP4, IGFBP5, IGFBP6, IGFLR1, IGHMBP2, IGSF11, IGSF22, IGSF9, IK, IKBIP, IKBKB, IKBKE, IKZF2, IKZF3, IL10RA, IL10RB, IL11, IL11RA, IL12A, IL12B,
IL13RA2, IL17D, IL17RB, IL17RC, IL17REL, IL18, IL19, IL1RAP, IL20, IL20RA, IL27, IL27RA, IL36R, IL4R, IL6, IL6R, IL6ST, IL9, ILDR1, ILF2, ILK, IMMP1L, IMMP2L, IMMT, IMP3,
IMP4, IMPA2, IMPDH2, INAVA, INCENP, INF2, ING2, ING4, ING5, INGX, INHBE, INIP, INKA1, INKA2, INO80, INO80D, INPP1, INPP4B, INPP5A, INPP5D, INPP5E, INPP5F, INPP5K, INPPL1, INSIG1,
INSIG2, INSL6, INSM1, INSM2, INSR, INSRR, INSYN2B, INTS1, INTS10, INTS12, INTS13, INTS14, INTS15, INTS3, INTS4, INTS5, INTS6, INTS7, INTS8, INTS9, INTU, IPMK, IPO13, IPO7, IPO8,
IPO9, IQCB1, IQCC, IQCE, IQCN, IQGAP2, IQUB, IRAG1-AS1, IRAG2, IRAK1BP1, IRAK2, IRAK4, IREB2, IRF1, IRF2BP1, IRF2BP2, IRF2BPL, IRF3, IRF6, IRF8, IRF9, IRGM, IRGQ, IRS1, IRS2,
IRX2, IRX2-DT, IRX3, IRX5, ISCA2, ISCU, ISG15, ISG20, ISG20L2, ISL2, ISLR2, ISM1, ISOC1, IST1, ISY1, ISY1-RAB43, ISYNA1, ITFG1, ITFG2, ITGA1, ITGA10, ITGA2, ITGA3, ITGA6, ITGA9,
ITGAE, ITGAV, ITGB1BP1, ITGB2, ITGB3, ITGB4, ITGB5, ITGB8, ITLN1, ITLN2, ITM2B, ITM2C, ITPK1, ITPKA, ITPKB, ITPKC, ITPR1, ITPR2, ITPRID2, ITPRIPL2, IVNS1ABP, IWS1, IZUMO4, JADE1, JADE2,
JADE3, JAG1, JAG2, JAGN1, JAK2, JARID2, JDP2, JKAMP, JMJD1C, JMJD6, JMJD8, JMY, JOSD1, JOSD2, JPH1, JRK, JRKL, JTB, JUN, JUND, JUP, KAAG1, KANK1, KANK2, KAT2B,
KAT5, KAT6B, KAT7, KATNA1, KATNB1, KATNBL1, KAZALD1, KBTBD3, KCNA2, KCNA7, KCNAB2, KCNB1, KCNC1, KCNC3, KCND1, KCND2, KCND3, KCNE1, KCNF1, KCNG1, KCNG3, KCNH1, KCNH2, KCNH3, KCNH4,
KCNH8, KCNIP2, KCNJ11, KCNJ13, KCNJ18, KCNJ2, KCNJ5-AS1, KCNJ8, KCNK12, KCNK13, KCNK15, KCNK17, KCNK5, KCNMB4, KCNN2, KCNN4, KCNQ1DN, KCNQ1OT1, KCNQ3, KCNQ5, KCNT1, KCNV1, KCTD10, KCTD11, KCTD12,
KCTD13, KCTD15, KCTD18, KCTD19, KCTD20, KCTD21, KCTD5, KCTD6, KCTD9, KDELR1, KDELR3, KDF1, KDM1A, KDM1B, KDM2A, KDM2B, KDM3B, KDM4A, KDM4D, KDM5A, KDM6A, KDM6B, KDM7A, KEAP1, KEL,
KGD4, KHDC1, KHDC4, KHDRBS3, KHK, KHNYN, KHSRP, KIAA0040, KIAA0232, KIAA0319, KIAA0513, KIAA0586, KIAA0825, KIAA1143, KIAA1191, KIAA1328, KIAA1549, KIAA1549L, KIAA1671, KIF11, KIF12, KIF13A, KIF14, KIF15, KIF16B,
KIF18B, KIF1B, KIF20A, KIF20B, KIF21A, KIF21B, KIF22, KIF26A, KIF26B, KIF27, KIF2A, KIF3A, KIF3C, KIF5B, KIF9, KIFAP3, KIFBP, KIFC2, KIFC3, KIN, KIRREL1, KISS1R, KIT, KITLG, KIZ,
KL, KLC2, KLC3, KLF1, KLF10, KLF11, KLF12, KLF14, KLF16, KLF5, KLF6, KLF7, KLHDC10, KLHDC2, KLHDC7A, KLHDC8B, KLHDC9, KLHL11, KLHL12, KLHL13, KLHL15, KLHL18, KLHL21, KLHL22, KLHL23,
KLHL24, KLHL27, KLHL3, KLHL35, KLHL36, KLHL42, KLHL5, KLHL7, KLHL8, KLHL9, KLK10, KLLN, KLRC4, KLRC4-KLRK1, KLRG2, KMO, KMT2A, KMT2D, KMT2E, KMT5A, KMT5B, KMT5C, KNDC1, KNL1, KPNA3,
KPNA6, KPNB1, KPTN, KRABD4, KRABD5, KREMEN1, KREMEN2, KRI1, KRIT1, KRR1, KRT18, KRT19, KRT20, KRT36, KRT8, KRT82, KRT8P41, KRTAP3-3, KRTAP5-10, KRTAP5-5, KRTAP7-1, KRTCAP2, KRTCAP3, KTN1, KTN1-AS1,
KYAT1, L2HGDH, L3HYPDH, L3MBTL4, LACTB, LACTB2, LAD1, LAMA3, LAMA5, LAMB1, LAMB2, LAMB3, LAMC1, LAMC2, LAMC3, LAMP1, LAMP3, LAMTOR1, LAMTOR2, LAMTOR5, LANCL1, LANCL2, LAP3, LAPTM4A, LAPTM4B,
LARGE2, LARP1B, LARP7, LARS1, LASP1, LATS1, LATS2, LBH, LBR, LBX1, LBX2, LCA5L, LCAT, LCE1F, LCE3A, LCLAT1, LCN10, LCN2, LCN8, LCOR, LCORL, LCTL, LDAF1, LDB1, LDHA,
LDHB, LDHC, LDLR, LDLRAD4, LEMD1, LEMD3, LENEP, LENG1, LENG8, LENG9, LEO1, LETM1, LETM2, LETMD1, LGALS2, LGALS3, LGALS8-AS1, LGALS9, LGALSL, LGI1, LGI2, LGI4, LGR6, LGSN, LHB,
LHFPL2, LHFPL5, LHFPL6, LHFPL7, LHPP, LHX2, LHX4, LIAS, LIAT1, LIF, LIG1, LIG3, LIG4, LIMA1, LIMCH1, LIMD1, LIMK2, LIMS1, LIN28B, LIN52, LIN54, LIN7A, LIN7B, LIN7C, LIN9,
LINC00111, LINC00160, LINC00173, LINC00207, LINC00226, LINC00229, LINC00235, LINC00240, LINC00242, LINC00254, LINC00273, LINC00324, LINC00339, LINC00460, LINC00466, LINC00467, LINC00473, LINC00475, LINC00482, LINC00518, LINC00526, LINC00574, LINC00612, LINC00652, LINC01011,
LINC01465, LINC01550, LINC01558, LINC01588, LINC01600, LINC01621, LINC01816, LINC01963, LINC02210, LINC02389, LINC02716, LINC02870, LINC02875, LINC02908, LINC02913, LINC03040, LINC03103, LINGO1, LIPA, LIPC, LIPT1, LIPT2, LIX1, LKAAEAR1, LLGL2,
LMAN2L, LMBR1, LMBR1L, LMBRD1, LMCD1, LMLN, LMNB1, LMNB2, LMNTD2, LMO1, LMOD1, LMOD3, LMTK1, LMTK2, LMX1B, LNPEP, LNPK, LNX1, LOC100128076, LOC100128164, LOC100128239, LOC100128531, LOC100128993, LOC100129361, LOC100130093,
LOC100130238, LOC100130357, LOC100130417, LOC100130950, LOC100130987, LOC100131496, LOC100132111, LOC100132215, LOC100132352, LOC100132356, LOC100133286, LOC100133315, LOC100268168, LOC100270804, LOC100271832, LOC100287042, LOC100287944, LOC100288069, LOC100288181, LOC100288748, LOC100289230, LOC100289511, LOC100289561, LOC100499194, LOC100499489,
LOC100505478, LOC100505549, LOC100505622, LOC100505658, LOC100505666, LOC100505795, LOC100505978, LOC100506023, LOC100506207, LOC100506368, LOC100506474, LOC100506746, LOC100507140, LOC100507194, LOC100507250, LOC100507373, LOC100507501, LOC100507557, LOC100507577, LOC100507600, LOC100630918, LOC100630923, LOC100652768, LOC100652770, LOC113230,
LOC145783, LOC148413, LOC148709, LOC150776, LOC153684, LOC154449, LOC154761, LOC155060, LOC256880, LOC257396, LOC283194, LOC283335, LOC283731, LOC283856, LOC284009, LOC284080, LOC284294, LOC284632, LOC284837, LOC284950, LOC285000, LOC285626, LOC285847, LOC286059, LOC286190,
LOC339568, LOC339593, LOC339874, LOC344967, LOC389247, LOC389332, LOC401052, LOC439994, LOC440028, LOC440117, LOC440461, LOC440600, LOC440700, LOC441242, LOC554206, LOC554223, LOC63930, LOC642846, LOC642852, LOC643542, LOC643923, LOC644838, LOC645513, LOC646903, LOC646938,
LOC648691, LOC648987, LOC652276, LOC653486, LOC727710, LOC727896, LOC728024, LOC728084, LOC728730, LOC728743, LOC728752, LOC729609, LOC729966, LOC729970, LOC730101, LOC730668, LOC81691, LOC90784, LOC93622, LOH12CR2, LONP1, LONP2, LOX, LOXHD1, LOXL1,
LPA, LPAR1, LPAR2, LPCAT2, LPCAT3, LPCAT4, LPGAT1, LPIN1, LPIN3, LPP, LPP-AS2, LPXN, LRAT, LRATD1, LRATD2, LRBA, LRCH1, LRCH4, LRFN2, LRFN3, LRFN4, LRIF1, LRIG1, LRIG2, LRIG3,
LRP1, LRP10, LRP11, LRP2, LRP4, LRP5, LRP5L, LRRC1, LRRC10, LRRC10B, LRRC15, LRRC20, LRRC26, LRRC3, LRRC32, LRRC34, LRRC36, LRRC37A3, LRRC3C, LRRC40, LRRC41, LRRC46, LRRC47, LRRC49, LRRC4C,
LRRC56, LRRC58, LRRC59, LRRC61, LRRC71, LRRC75A, LRRC8A, LRRC8C, LRRC8C-DT, LRRC8E, LRRFIP2, LRRK1, LRRK2, LRRN3, LRRN4, LRRTM3, LRTOMT, LRWD1, LSG1, LSM11, LSM14A, LSM14B, LSM4, LSM6, LSMEM1,
LSR, LSS, LTA4H, LTAP1, LTB4R2, LTBP1, LTBP2, LTBR, LTK, LUC7L2, LURAP1L, LUZP1, LXN, LY75, LY75-CD302, LYL1, LYN, LYPD1, LYPD6, LYPD6B, LYPLAL1, LYRM4, LYRM9, LYSET, LYSMD1,
LYSMD3, LYST, LZIC, LZTR1, LZTS2, M6PR, MACC1, MACF1, MACIR, MACROD1, MACROD2, MACROH2A2, MAD1L1, MAD2L1, MAD2L2, MADCAM1, MADD, MAF, MAFA, MAFB, MAFF, MAFG, MAFG-AS1, MAGEA8, MAGED1,
MAGEH1, MAGEL2, MAGI1, MAGIX, MAGOHB, MAIP1, MAL2, MALAT1, MALL, MALT1, MAML1, MAML2, MAN1A1, MAN1A2, MAN1B1, MAN1C1, MAN2A1, MAN2A2, MAN2B2, MAN2C1, MANBA, MANEA, MANSC1, MAOA, MAP1A,
MAP1LC3B, MAP1LC3C, MAP2, MAP2K1, MAP2K7, MAP3K1, MAP3K11, MAP3K12, MAP3K13, MAP3K14, MAP3K15, MAP3K20, MAP3K3, MAP3K4, MAP3K5, MAP3K6, MAP3K8, MAP4, MAP4K2, MAP4K3, MAP4K4, MAP4K5, MAP6, MAP6D1, MAP7,
MAPK1, MAPK11, MAPK13, MAPK14, MAPK1IP1L, MAPK3, MAPK7, MAPK8, MAPK8IP1, MAPK8IP3, MAPK9, MAPKAPK3, MAPKAPK5, MAPKAPK5-AS1, MAPKBP1, MAPRE1, MAPRE3, MAPT, MARCHF2, MARCHF3, MARCHF5, MARCHF7, MARCHF8, MARCHF9, MARCKS,
MARCKSL1, MARF1, MARK1, MARK2, MARK3, MARK4, MARS1, MARVELD1, MARVELD2, MARVELD3, MAST1, MAST4, MASTL, MAT1A, MAT2A, MAT2B, MATCAP1, MATCAP2, MATK, MATN2, MATN4, MATR3, MAU2, MAVS, MAX,
MAZ, MB, MB21D2, MBD1, MBD2, MBD3, MBD5, MBD6, MBLAC1, MBLAC2, MBNL2, MBNL3, MBOAT1, MBOAT7, MBTPS1, MC1R, MC3R, MC5R, MCCC1, MCCC2, MCF2L, MCF2L-AS1, MCF2L2, MCFD2, MCHR1,
MCIDAS, MCL1, MCM10, MCM3, MCM3AP, MCM3AP-AS1, MCM4, MCM5, MCM6, MCM8, MCMBP, MCRS1, MCTP1, MCTS2, MCU, MDC1, MDGA1, MDH2, MDK, MDM2, MDM4, MDN1, MDP1, ME3, MEAK7,
MECOM, MECR, MED11, MED12L, MED13, MED13L, MED14, MED17, MED20, MED21, MED22, MED23, MED26, MED29, MED4, MED9, MEF2D, MEGF10, MEGF11, MEGF6, MEGF8, MEIG1, MEIS1, MEIS2, MELTF,
MELTF-AS1, MEMO1, MEOX2, MEPCE, MERTK, MESP1, MEST, MET, METAP1, METAP1D, METRN, METTL17, METTL21A, METTL23, METTL24, METTL25, METTL25B, METTL26, METTL2A, METTL2B, METTL4, METTL5, METTL6, METTL8, METTL9,
MEX3A, MEX3B, MEX3C, MFAP3, MFAP3L, MFF, MFGE8, MFHAS1, MFSD1, MFSD11, MFSD12, MFSD8, MGA, MGAT2, MGAT4A, MGAT4B, MGAT5B, MGC12916, MGC16025, MGC16275, MGC45800, MGC72080, MGLL, MGME1, MGRN1,
MGST1, MGST3, MIB1, MICAL1, MICAL2, MICAL3, MICU2, MID1IP1, MID2, MIDEAS, MIDN, MIEF1, MIEN1, MIER3, MIF, MIF4GD, MIGA2, MIMS1, MINAR1, MINDY1, MINDY2, MINPP1, MIOX, MIPEP, MIPOL1,
MIR100HG, MIR101-1, MIR10A, MIR1180, MIR1181, MIR1182, MIR122, MIR1224, MIR1225, MIR1226, MIR124-3, MIR1243, MIR1245A, MIR1245B, MIR1247, MIR1248, MIR1250, MIR1252, MIR125A, MIR126, MIR1260B, MIR1281, MIR129-1, MIR1306, MIR130A,
MIR1322, MIR1323, MIR133B, MIR135B, MIR136, MIR141, MIR142, MIR143, MIR145, MIR1469, MIR1470, MIR148A, MIR148B, MIR152, MIR153-1, MIR1538, MIR154, MIR155HG, MIR17, MIR17HG, MIR181C, MIR184, MIR18A, MIR1908, MIR191,
MIR1915, MIR1915HG, MIR193A, MIR19A, MIR200C, MIR202, MIR203A, MIR203B, MIR20A, MIR21, MIR210, MIR210HG, MIR2110, MIR2116, MIR22, MIR2276, MIR2277, MIR22HG, MIR24-1, MIR25, MIR26A1, MIR26B, MIR2861, MIR29A, MIR3074,
MIR3124, MIR3128, MIR3130-1, MIR3130-2, MIR3131, MIR3148, MIR3155A, MIR3155B, MIR3158-1, MIR3158-2, MIR3184, MIR3185, MIR3188, MIR3189, MIR3190, MIR3191, MIR3193, MIR3196, MIR3197, MIR3198-2, MIR31HG, MIR3200, MIR320B1, MIR323B, MIR330,
MIR33B, MIR3529, MIR3591, MIR3609, MIR3610, MIR3613, MIR3614, MIR3615, MIR3618, MIR3621, MIR3648-1, MIR3651, MIR3654, MIR3655, MIR3659, MIR365A, MIR3661, MIR3663, MIR3665, MIR3678, MIR3684, MIR3687-1, MIR3692, MIR375, MIR3907
